Organism: Homo sapiens
Source: Harmonizome dataset PFOCR Pathway Figure Associations 2024
Set type: pathway
Association: protein-pathway associations extracted from figures in published literature
Measurement: association by literature curation

Genes (11):
- BMP3 (bone morphogenetic protein 3)
- DAXX (death domain associated protein)
- IFNG (interferon gamma)
- NODAL (nodal growth differentiation factor)
- RHOA (ras homolog family member A)
- ROR1 (ROR family WNT receptor 1)
- SKP1 (S-phase kinase associated protein 1)
- SMAD4 (SMAD family member 4)
- SP1 (Sp1 transcription factor)
- THBS1 (thrombospondin 1)
- TNF (tumor necrosis factor)

Gene set: PMC3103528__F5
Inhibitory Actions of Anti-Müllerian Hormone (AMH) on Ovarian Primordial Follicle Assembly (Pathway Figure Optical Character Recognition, )
Study: PMC3103528
Link: https://pfocr.wikipathways.org/figures/PMC3103528__F5.html
